Organism: Homo sapiens
Source: Enrichr library BioPlex 2017
Set type: proteins that physically interact with the named protein or belong to its complex
Resource: http://bioplex.hms.harvard.edu/

Genes (11):
- AMTN (amelotin)
- AP3M1 (adaptor related protein complex 3 subunit mu 1)
- AP3S1 (adaptor related protein complex 3 subunit sigma 1)
- CDKL5 (cyclin dependent kinase like 5)
- ID2 (inhibitor of DNA binding 2)
- JMJD6 (jumonji domain containing 6, arginine demethylase and lysine hydroxylase)
- MTUS2 (microtubule associated scaffold protein 2)
- PLK2 (polo like kinase 2)
- SREK1IP1 (SREK1 interacting protein 1)
- TMA16 (translation machinery associated 16 homolog)
- ZNF684 (zinc finger protein 684)

Gene list: C9orf86
